GO term: positive regulation of podosome assembly
Species: Canis lupus familiaris
Database: Gene Ontology annotations
Description: Any process that activates or increases the rate or extent of podosome assembly.
Identifier: GO:0071803
Synonyms: up regulation of podosome assembly; up-regulation of podosome assembly; upregulation of podosome assembly
Parent terms: is a positive regulation of protein-containing complex assembly; is a regulation of podosome assembly; is a positive regulation of plasma membrane bounded cell projection assembly
Regulates: positively regulates podosome assembly
Aspect: biological process
Evidence codes: IEA electronic annotation

Genes annotated directly (3):
- TNF (tumor necrosis factor): involved in, IEA
- IL5 (interleukin 5): involved in, IEA
- CSF2 (colony stimulating factor 2): involved in, IEA
